Gene set: Adipose - Subcutaneous Female 60-69
Species: Homo sapiens
Database: Enrichr library GTEx Tissues V8 2023
Set type: genes expressed above or below average in a tissue or tissue sample
Resource: https://gtexportal.org/home/

Up-regulated or higher (100):
ADRA2A, RAPGEF3, GYG2, MMRN2, SLC19A3, FABP4, FAM124B, WNT11, ADGRL4, AKR1C2, ADH1B, CD300LG, PECAM1, PLIN2, CYGB, TNMD, INHBB, CLEC14A, ACKR2, FAM89A, ADAMTS5, TIMP3, KLB, SYNE3, AQP7,
TIMP4, LRRC8C, ARHGAP20, CLEC3B, TGFBR3, ELMOD3, SRPX2, GPD1, BTNL9, SEMA3G, CPM, SASH1, FZD4, TACR1, PALMD, PLIN1, ITGB1BP1, ADCY4, NMT2, MEOX1, SIK2, CLDN5, EGFL6, VWF, NEDD9,
EDN1, ARHGEF15, ACER2, ITIH5, CD36, AFAP1L1, DOCK11, PRKAR2B, KCTD12, RNF125, ANGPTL2, UVRAG, C19orf12, EBF1, AIFM2, LVRN, GFRAL, RETSAT, BMP6, PPARG, NXNL1, LIPE, SLC29A4, PNPLA2, AGPAT2,
PTPRM, ZNF366, RDH5, STAT5A, DEFB132, AGTR1, CIDEC, PLIN4, SMIM3, CD248, CDH5, GPC3, LEP, PML, FGD5, EBF3, NOTCH4, APOLD1, SPAAR, APOL3, MGLL, VKORC1L1, GALNT15, GPR146, S1PR1
